Atazanavir sulfate
Homo sapiens, DSigDB

Evidence: approved drug, PubChem bioassay activity

Targets (2):
- PLCG1 (phospholipase C gamma 1)
- PLCB3 (phospholipase C beta 3)
